# MP:0001529 abnormal vocalization

Organism: Mus musculus
Source: Enrichr library MGI Mammalian Phenotype 2017
Set type: genes associated with a phenotype

Genes (39):
Cacna1h, Tmem256, Efna1, E2f4, Gphn, Plcb2, Mapk6, Gtf2ird1, Elfn2, Lpin3, Myh1, Shank3, Ptchd1, Foxp2, Emc10, Pfkfb4, Chrm4, Mier1, Synm, Dnase1l2, Shank2, Mtm1, Adh5, Chrne, Itpr3,
Drd2, Fzd3, Ino80, Eif4ebp2, Chrm2, Wfs1, Prodh, Fmr1, Ache, KIAA1549L, Tm4sf4, Rnf144b, Brinp1, Dhcr7
